Organism: Homo sapiens
Source: Enrichr library Orphanet Augmented 2021
Set type: genes associated with a disease
Resource: http://www.orphadata.org/

Genes (101):
- ADCY6 (adenylate cyclase 6)
- AJUBA (ajuba LIM protein)
- AMOTL2 (angiomotin like 2)
- ANTXR1 (ANTXR cell adhesion molecule 1)
- APBB2 (amyloid beta precursor protein binding family B member 2)
- BCAR1 (BCAR1 scaffold protein, Cas family member)
- BCAR3 (BCAR3 adaptor protein, NSP family member)
- BOK (BCL2 family apoptosis regulator BOK)
- CAP2 (cyclase associated actin cytoskeleton regulatory protein 2)
- CASKIN2 (CASK interacting protein 2)
- CAVIN1 (caveolae associated protein 1)
- CCN1 (cellular communication network factor 1)
- CCN2 (cellular communication network factor 2)
- CCND1 (cyclin D1)
- CD276 (CD276 molecule)
- CDC42BPB (CDC42 binding protein kinase beta)
- CDR2L (cerebellar degeneration related protein 2 like)
- CEP170B (centrosomal protein 170B)
- CHST3 (carbohydrate sulfotransferase 3)
- CNOT12 (CCR4-NOT transcription complex subunit 12)
- COL12A1 (collagen type XII alpha 1 chain)
- CTNND1 (catenin delta 1)
- CTTN (cortactin)
- DAB2IP (DAB2 interacting protein)
- DAG1 (dystroglycan 1)
- DCBLD2 (discoidin, CUB and LCCL domain containing 2)
- DDAH1 (dimethylarginine dimethylaminohydrolase 1)
- DOCK1 (dedicator of cytokinesis 1)
- EGFR (epidermal growth factor receptor)
- ENAH (ENAH actin regulator)
- EPB41L1 (erythrocyte membrane protein band 4.1 like 1)
- EPHA2 (EPH receptor A2)
- ERRFI1 (ERBB receptor feedback inhibitor 1)
- FAM114A1 (family with sequence similarity 114 member A1)
- FAT1 (FAT atypical cadherin 1)
- FERMT2 (FERM domain containing kindlin 2)
- FJX1 (four-jointed box kinase 1)
- FKBP10 (FKBP prolyl isomerase 10)
- FKBP9 (FKBP prolyl isomerase 9)
- FRMD6 (FERM domain containing 6)
- GNA11 (G protein subunit alpha 11)
- GNG12 (G protein subunit gamma 12)
- GPC1 (glypican 1)
- GPX8 (glutathione peroxidase 8 (putative))
- HDLBP (high density lipoprotein binding protein)
- ITGB5 (integrin subunit beta 5)
- KIRREL1 (kirre like nephrin family adhesion molecule 1)
- KITLG (KIT ligand)
- LAMB1 (laminin subunit beta 1)
- LAMB2 (laminin subunit beta 2)
- LAMC1 (laminin subunit gamma 1)
- LRIG3 (leucine rich repeats and immunoglobulin like domains 3)
- LRP11 (LDL receptor related protein 11)
- MAGI1 (membrane associated guanylate kinase, WW and PDZ domain containing 1)
- MID1 (midline 1)
- MYO1B (myosin IB)
- MYO1C (myosin IC)
- NCKAP1 (NCK associated protein 1)
- NR2F2 (nuclear receptor subfamily 2 group F member 2)
- P4HA2 (prolyl 4-hydroxylase subunit alpha 2)
- PACSIN3 (protein kinase C and casein kinase substrate in neurons 3)
- PARVA (parvin alpha)
- PCGF2 (polycomb group ring finger 2)
- PLS3 (plastin 3)
- PPIC (peptidylprolyl isomerase C)
- PRRG1 (proline rich and Gla domain 1)
- PTPN21 (protein tyrosine phosphatase non-receptor type 21)
- PTPRF (protein tyrosine phosphatase receptor type F)
- RAB13 (RAB13, member RAS oncogene family)
- RAI14 (retinoic acid induced 14)
- RBFOX2 (RNA binding fox-1 homolog 2)
- RHBDF1 (rhomboid 5 homolog 1)
- RND3 (Rho family GTPase 3)
- S100A13 (S100 calcium binding protein A13)
- S100A16 (S100 calcium binding protein A16)
- SCARA3 (scavenger receptor class A member 3)
- SDC1 (syndecan 1)
- SEMA3F (semaphorin 3F)
- SEPTIN10 (septin 10)
- SERPINH1 (serpin family H member 1)
- SH3BP4 (SH3 domain binding protein 4)
- SH3D19 (SH3 domain containing 19)
- SH3PXD2B (SH3 and PX domains 2B)
- SHB (SH2 domain containing adaptor protein B)
- SHROOM3 (shroom family member 3)
- SNX7 (sorting nexin 7)
- SPRY4 (sprouty RTK signaling antagonist 4)
- SYDE1 (synapse defective Rho GTPase activating protein 1)
- TANC1 (tetratricopeptide repeat, ankyrin repeat and coiled-coil containing 1)
- TBC1D16 (TBC1 domain family member 16)
- TEAD1 (TEA domain transcription factor 1)
- TEAD2 (TEA domain transcription factor 2)
- TEAD3 (TEA domain transcription factor 3)
- TEAD4 (TEA domain transcription factor 4)
- TJP1 (tight junction protein 1)
- TMEM54 (transmembrane protein 54)
- TPBG (trophoblast glycoprotein)
- TSPAN6 (tetraspanin 6)
- UACA (uveal autoantigen with coiled-coil domains and ankyrin repeats)
- WWTR1 (WW domain containing transcription regulator 1)
- YAP1 (Yes1 associated transcriptional regulator)

Set: Multiple myeloma ORPHA:29073
